AHCYL1
Homo sapiens, Enrichr library BioPlex 2017

Set type: proteins that physically interact with the named protein or belong to its complex
Resource: http://bioplex.hms.harvard.edu/

Genes (23):
ABCF2, AHCY, AHCYL2, ARRB2, CAMKV, CEP72, DHX8, DOK4, EDA, FAM13C, FOXD4, HEXIM2, HOXC9, JOSD2, PIP4K2A, PITX2, RASL10B, TAFA3, TGIF2LY, ZC3H3, ZNF263, ZNF414, ZNF444
